hypoxia
Mus musculus (genes given as human orthologs), Harmonizome dataset MPO Gene-Phenotype Associations

reduced oxygenation of body tissues resulting in the decreased pressure of this component of body gases; commonly due to hypoxemia (Mammalian Phenotype Ontology, MP_0005039)

Link: http://www.informatics.jax.org/searches/Phat.cgi?id=MP:0005039
Set type: phenotype
Association: gene-phenotype associations from phenotyping studies of knockout mice
Measurement: association by various assays depending on phenotype

Genes (27):
HMOX2, COMT, FOSL2, GRID2, TFRC, SCN2A, EPO, MB, EDN1, TMEM38B, LIF, TTN, EGFL7, PFKM, HIF1A, TAL1, LAMA4, EDNRB, EDN2, FGF9, RB1, DHCR7, NDN, GSX2, XDH,
ATF2, GAD1
